regulation of centrosome cycle
Xenopus tropicalis, Gene Ontology annotations

Any process that modulates the frequency, rate or extent of the centrosome cycle, the processes of centrosome duplication and separation.

Identifier: GO:0046605
Parent terms: is a regulation of cell cycle process; is a regulation of microtubule-based process; is a regulation of cellular component organization
Regulates: regulates centrosome cycle
Child terms with annotated genes: regulation of centrosome duplication (14); negative regulation of centrosome cycle (3)
Aspect: biological process
Evidence codes: IBA biological aspect of ancestor

Genes annotated directly (1):
- wdr62 (WD repeat domain 62): involved in, IBA

Further genes annotated to more specific terms (14):
- alms1 (ALMS1, centrosome and basal body associated protein)
- c7h10orf90 (chromosome 7 C10orf90 homolog)
- ccnf (cyclin F)
- cdk5rap2 (CDK5 regulatory subunit associated protein 2)
- cep120 (centrosomal protein 120kDa)
- cep131 (centrosomal protein 131kDa)
- cep295 (centrosomal protein 295)
- cep76 (centrosomal protein 76kDa)
- npm1 (nucleophosmin (nucleolar phosphoprotein B23, numatrin))
- plk4 (polo like kinase 4)
- ppp1r35 (protein phosphatase 1 regulatory subunit 35)
- rock2 (Rho-associated, coiled-coil containing protein kinase 2)
- saxo6 (stabilizer of axonemal microtubules 6)
- spice1 (spindle and centriole associated protein 1)
